microRNA set: CHD4
Species: Homo sapiens
Database: miEAA, NPInter mature

microRNAs (93):
hsa-miR-194-5p hsa-miR-198 hsa-miR-539-5p hsa-miR-216a-3p hsa-miR-7-1-3p hsa-miR-570-3p hsa-miR-4266 hsa-miR-140-3p hsa-miR-876-3p hsa-miR-30e-3p hsa-miR-148a-3p hsa-miR-495-3p hsa-miR-218-1-3p hsa-miR-548d-3p hsa-miR-501-3p hsa-miR-873-5p hsa-miR-221-3p hsa-miR-544a hsa-miR-3175 hsa-miR-194-3p hsa-miR-513c-5p hsa-miR-760 hsa-miR-205-3p hsa-miR-30a-3p hsa-miR-586
hsa-miR-3150a-3p hsa-miR-148b-3p hsa-miR-3065-3p hsa-miR-4254 hsa-miR-146a-3p hsa-miR-7-2-3p hsa-miR-17-3p hsa-miR-498-5p hsa-miR-106b-3p hsa-miR-4735-5p hsa-miR-106a-3p hsa-miR-29b-1-5p hsa-miR-877-3p hsa-miR-659-3p hsa-miR-224-5p hsa-miR-98-5p hsa-miR-513a-3p hsa-miR-3140-3p hsa-miR-2113 hsa-miR-335-3p hsa-miR-185-3p hsa-miR-3202 hsa-miR-765 hsa-miR-23b-3p hsa-miR-652-3p
hsa-miR-193b-3p hsa-miR-32-3p hsa-miR-138-2-3p hsa-miR-590-3p hsa-miR-27b-3p hsa-miR-30d-3p hsa-miR-371a-3p hsa-miR-4458 hsa-miR-491-3p hsa-miR-152-3p hsa-miR-497-3p hsa-miR-4318 hsa-miR-20a-3p hsa-miR-1266-5p hsa-miR-3119 hsa-miR-324-3p hsa-miR-4257 hsa-miR-18a-3p hsa-miR-29b-2-5p hsa-miR-3125 hsa-miR-1913 hsa-miR-3148 hsa-miR-1976 hsa-miR-342-3p hsa-miR-3173-3p
hsa-miR-1205 hsa-miR-20b-3p hsa-miR-4500 hsa-miR-493-5p hsa-miR-1305 hsa-miR-615-3p hsa-miR-361-3p hsa-miR-205-5p hsa-miR-23a-3p hsa-miR-1825 hsa-miR-18b-5p hsa-miR-1226-3p hsa-miR-634 hsa-miR-489-3p hsa-miR-346 hsa-miR-409-5p hsa-miR-9-3p hsa-miR-1283
